Genetic reflex epilepsy
Homo sapiens, Enrichr library Rare Diseases GeneRIF Gene Lists

Set type: genes associated with a disease
Resource: https://www.ncbi.nlm.nih.gov/gene/about-generif

Genes (12):
- ALDH5A1 (aldehyde dehydrogenase 5 family member A1)
- BRD2 (bromodomain containing 2)
- CHD2 (chromodomain helicase DNA binding protein 2)
- GLRA1 (glycine receptor alpha 1)
- GLRB (glycine receptor beta)
- GRIN2A (glutamate ionotropic receptor NMDA type subunit 2A)
- GRM4 (glutamate metabotropic receptor 4)
- KCNQ2 (potassium voltage-gated channel subfamily Q member 2)
- LGI1 (leucine rich glioma inactivated 1)
- NEDD4L (NEDD4 like E3 ubiquitin protein ligase)
- PLA2G6 (phospholipase A2 group VI)
- TRPC4 (transient receptor potential cation channel subfamily C member 4)
